microRNA set: ADM2
Species: Homo sapiens
Database: miEAA, NPInter mature

microRNAs (3):
- hsa-miR-126-3p
- hsa-miR-1304-5p
- hsa-miR-1827
